# SOX21 (SRY-box transcription factor 21)

Organism: Homo sapiens
Source: ChEA3 tissue library, heart
Content: genes co-expressed with the factor in samples of this tissue

Co-expressed genes (300):
KCNK12, RIMS2, GDF3, CABP7, TFAP2C, MIS18A, RP11-486M3.3, SNRPF, EME1, PRSS16, SNRPD1, RPS6P12, MARVELD2, RAD51, CENPS-CORT, CENPW, DOC2A, ECEL1P2, RPS27A, GATA3, CTC-359D24.3, OTX2, XKR6, TMEM92, TMA16,
RPRM, S100A14, KLRG2, SLC6A15, RUMY1, RPS2P55, EPCAM, RP11-325P15.2, CMTM7, NKAIN4, GID8, CLDN10, FOXJ1, CELF4, B3GNT4, ERN2, S100Z, PABPC3, CAPN12, RPS19, RPL31, RPL31P11, MOB3B, RPS23, FOXQ1,
GATC, CFAP95, TVP23A, RUMY4, CLDN22, RPS2P7, CPN1, ARG2, TERF1, NSUN7, NUFIP1, GALNT3, RPA3, AJAP1, RSPH9, CCDC59, RSPO2, CNIH4, HOXA13, PCDHA5, AGBL5, ZWILCH, GLCCI1, POU5F1B, PAGE4,
RPS28, TXNDC17, DEGS2, RP11-341N2.5, MTATP8P1, RPL10AP6, CNFN, LSM6, SYCE1L, TRMT112, NSUN5P2, XAGE2, RP11-366M4.1, RAD9A, SLC19A1, SHTN1, RPS14, EPSTI1, BRF2, RPL38, DPP10, SNRPB2, ATP6V1C2, CNTD1, CTD-2192J16.22,
SC22CB-1E7.1, CCDC152, ESRP2, GABRG2, DDTL, FAXC, HPGD, RNASEK-C17orf49, MMACHC, MED15P9, GTF2IRD1P1, ATP12A, RPL12P13, RPL23AP61, SET, SRSF12, DAQB-143M3.10, GULP1, RP11-603J24.9, CNNM2, OVOL2, RASSF6, TBCA, CENATAC, RPL36A,
CLEC1B, PTRHD1, RPL37A, RPL34, SH2D7, RP1-292B18.1, TFAP2A, GPR37L1, JPT1, RP11-758I14.3, DEFA6, GPR83, RP11-468E2.2, AC009245.3, RND2, PFDN4, MAP7, TESMIN, FOXP3, RPL35A, BEX5, P2RX5-TAX1BP3, RPL41, NACA4P, APOC1P1,
CCDC74BP1, DPPA3, OCLN, RPL39L, RPLP1, PPT2-EGFL8, RP11-290O12.1, KCNH8, NUCKS1P1, PITX1, IL18BP, DLX5, TRIM59, XXBAC-BCX105D18.9, CIMIP2A, HMGB1P5, SEM1, SLC30A8, EGFL6, CXCL14, RPL17-C18orf32, RP11-253E3.1, NODAL, FSCN3, CST4,
P2RY11, RPL37, TTC22, AP000568.2, KCNH5, CTBP2, KMO, MND1, LRRC75A, DMRT1, SMNDC1, SMAGP, NSUN5, B3GAT2, RPL21P134, CATSPERH, PCDH8, SNRPG, FGF20, CALML4, KCNK10, SNX22, CRH, PCDHA1, SRP72,
RPL23AP57, CTH, PROSER2, TP73, EIF2S2, FAM222B, RPSAP4, C1orf56, TAC3, SUMO2, GCC1, ZBED2, NEUROD1, RP11-22C11.1, NOL7, NAP1L1P3, CORO2A, MNX1, EGFL8, PDZD7, GSTA3, GS1-309P15.4, ESRP1, SKP2, CWC27,
RDM1, CTB-96E2.2, STK24, DMRTA2, BMP4, CLDN19, GPR87, EIF5AL1, RPS26, NUDCD2, RPS15A, RPS3, WFDC2, PSMC1P10, EEF1A1P25, LSM8, MAGEA3, RPL22, NLRP7, SST, NPB, SUPT3H, NGDN, MYCBP, SETD6,
LDLRAD2, PCDH11Y, RP11-529J17.3, APOC1, TFB1M, ANP32B, CCN6, NSA2, SLC25A17, PRAC1, KLLN, PTCD1, ERG28, CAMLG, SELENOH, PDGFA, SNX6P1, RP11-356M20.2, UBA52, RP11-561B11.2, FOXI3, CLUL1, UNC93A, RP11-157G21.2, RPL23AP31,
USP27X, RP11-312J18.5, SS18L2, METAP2, UTP3, NUDT17, ZNF695, GS1-393G12.13, TOMM22, AMZ2P1, TPSG1, HPCA, PCDHA12, BCL11B, GRIN3B, GSTA2, F11R, TMEM200B, SLC39A2, ARID3A, RAN, ZCCHC9, PRICKLE4, CYRIB, USP44
